ZNF596 human tf ARCHS4 coexpression
Homo sapiens, Enrichr library ARCHS4 TFs Coexp

Set type: genes whose expression correlates most with the named gene across public RNA-seq samples
Resource: http://amp.pharm.mssm.edu/archs4

Genes (299):
AC004076.9, AC006509.7, AC006539.2, AC008427.2, AC009961.2, AC010412.1, AC017083.2, AC022405.1, AC090453.1, AC092641.2, AC093716.1, AC093724.2, AC104308.2, AC104634.3, ACBD3, ADAMTS18, AK9, AKR1B1P7, AMZ2P1, ANGPTL5, ANKRD20A5P, ARF4P1, ATAT1, ATF7IP, ATL1,
ATP5MC2P4, ATP5PFP1, B3GALT2, B4GALT6, BBS10, BCLAF1, BDP1, BLID, BP-21201H5.1, BRAP, BRCC3, BTF3P10, BTF3P11, BZW1P1, C18orf32, C1orf56, CASD1, CCDC142, CCNHP1, CCSER1, CD2AP, CDC27P1, CDKN2AIP, CEP15, CERT1,
CH17-264B6.3, CH17-264B6.4, CH17-431G21.1, CHST5, CLHC1, CLK1, CNN2P4, CNOT7P1, CNOT8, COX4I1P1, CREB3, CRIP2, CRMP1, CTA-85E5.6, CTD-2015H6.2, CTD-2228K2.2, CTD-2301A4.3, CTD-2545M3.6, CTD-3018O17.6, DBR1, DCTN4, DPF1, DYRK1A, EEF1E1-BLOC1S5, EFCAB7,
EID1, EIF4A1P4, EML5, FAM124A, FAM185A, FAM76A, FAM90A12, FAM90A2P, FAXC, FBXL22, FDXACB1, FGF11, FRG2, FSAF1, FTH1P23, FTH1P3, GALNT14, GALR1, GHC-210E9.2, GNPAT, GOT2P2, GPLD1, GPRASP1, GRIP2, GTF2IRD2B,
HBS1L, HDAC8, HMGB1P4, HNRNPA3P12, HNRNPA3P8, HOGA1, HOMER3, IFITM4P, IL18, ITFG1, KB-1562D12.2, KCND3, KCNIP2, KIFBP, KIR3DX1, KLF7P1, KSR2, LA16C-306E5.1, LANCL2, LINC02210, LLNLF-187D8.1, LPCAT2, MAP2K1P1, MEIOC, MESTP1,
METTL18, METTL2A, MICU1, MKRN3, MTCO1P2, MTCO1P24, MTCO1P25, MTND2P9, MTND4P30, MTND5P13, MTND6P22, MYL10, N4BP2, N4BP2L2, NAP1L1, NAP1L1P3, NHSL1, NKIRAS2, NMUR1, NPIPB1P, NPM1P13, NPSR1, NSD3, OR1J1, OR7E59P,
PACRGL, PCDHB1, PCDHB7, PDCL3P3, PGBD4P3, PIK3C2A, PLA2G4C, PLPP5, PMS2P9, PPIAP33, PRKRA, PROKR2, PRPSAP2, PXYLP1, RAB3IP, RBM27, RGS7BP, RLIG1, RLIMP2, RNFT2, RP1-169K13.3, RP1-232L24.2, RP11-114H23.3, RP11-123C21.2, RP11-14I17.1,
RP11-151F5.2, RP11-153M3.1, RP11-153M7.1, RP11-15E1.6, RP11-163G10.2, RP11-187C18.3, RP11-18M17.1, RP11-214N16.2, RP11-220I1.4, RP11-291L19.1, RP11-294O2.1, RP11-307A17.2, RP11-339A7.1, RP11-33A14.3, RP11-342L8.2, RP11-353H3.1, RP11-402P6.15, RP11-434I12.5, RP11-460E7.8, RP11-460G11.2, RP11-471L13.3, RP11-500M8.7, RP11-509M23.1, RP11-524C21.1, RP11-548N1.1,
RP11-613M5.2, RP11-646D13.1, RP11-69M1.3, RP11-722G7.1, RP11-74M13.4, RP11-77K12.5, RP11-7D5.2, RP11-849F2.7, RP11-885B4.2, RP3-393E18.1, RP4-597J3.1, RP5-1061H20.3, RPL13AP23, RPL17P43, RPL21P28, RPL21P33, RPL23AP53, RPL35P2, RPL7P10, RPL7P18, RPS27P14, RPS2P52, RPS3AP30, RPSAP3, RPSAP49,
RWDD2A, SATB2, SEC61A2, SENP7, SERBP1P6, SEZ6, SIGLEC8, SIRPG, SLC16A7, SLC35G2, SLC44A5, SLIRP-OT1, SNRPEP5, SRP72P1, SRSF6, ST7, SUB1P4, SYS1-DBNDD2, TAL2, TARS3, TAS2R64P, TBC1D3K, TBCCD1, TBCK, TEX13D,
TMED4, TMEM116, TMEM135, TMEM196, TMTC4, TOP3BP1, TRAJ24, TRAV8-1, TRBJ1-6, TRBJ2-2P, TRGV2, TRIM27, TRIM52, TRMT11, TRMT9B, TRO, TTC14, TUBB2A, TUBB4AP1, TUBB4BP2, TVP23A, TVP23BP1, VDAC2, VPS8, VSTM2B,
VWC2, WASHC2FP, WDR41, WDR45, YBX1P2, YY2, ZBED5, ZFR, ZNF100, ZNF177, ZNF180, ZNF257, ZNF271P, ZNF300, ZNF333, ZNF43, ZNF559-ZNF177, ZNF688, ZNF700, ZNF823, ZNF83, ZNF85, ZNF92, ZSWIM7
